Panel: Spondylocostal Dysostosis
Species: Homo sapiens
Database: PanelApp Australia gene panels (green: diagnostic grade; amber: borderline; red: low evidence)
Description: This panel was developed and is maintained by VCGS. The spondylocostal dysostoses are a heterogeneous group of axial skeletal disorders characterized by multiple segmentation defects of the vertebrae (SDV), malalignment of the ribs with variable points of intercostal fusion, and often a reduction in rib number.
Parent terms: is a Skeletal disorders

Genes on the panel (6):
- RIPPLY2 (ripply transcriptional repressor 2): green, (biallelic)
- LFNG (LFNG O-fucosylpeptide 3-beta-N-acetylglucosaminyltransferase): green, (biallelic; Spondylocostal dysostosis 3, autosomal recessive MIM#609813)
- TBX6 (T-box transcription factor 6): green, (biallelic; Spondylocostal dysostosis 5, 122600) PMID:33058178 PMID:31015262
- HES7 (hes family bHLH transcription factor 7): green, (biallelic)
- DLL3 (delta like canonical Notch ligand 3): green, (biallelic; Spondylocostal dysostosis 1, autosomal recessive, MIM# 277300) PMID:10742114 PMID:12746394
- MESP2 (mesoderm posterior bHLH transcription factor 2): green, (biallelic)
